# TG(24:0/18:3(9Z,12Z,15Z)/18:2(9Z,12Z))

Organism: Homo sapiens
Source: Harmonizome dataset HMDB Metabolites of Enzymes
Set type: metabolite
Association: protein-metabolite associations by manual literature curation
Measurement: association by literature curation

Genes (34):
- MOGAT1 (monoacylglycerol O-acyltransferase 1)
- APOA4 (apolipoprotein A4)
- CPT2 (carnitine palmitoyltransferase 2)
- CEL (carboxyl ester lipase)
- APOA1 (apolipoprotein A1)
- LIPF (lipase F, gastric type)
- CPT1A (carnitine palmitoyltransferase 1A)
- DGAT1 (diacylglycerol O-acyltransferase 1)
- PNLIP (pancreatic lipase)
- MTTP (microsomal triglyceride transfer protein)
- LIPG (lipase G, endothelial type)
- PNPLA4 (patatin like domain 4, phospholipase and triacylglycerol lipase)
- PNLIPRP1 (pancreatic lipase related protein 1)
- P4HB (prolyl 4-hydroxylase subunit beta)
- APOC3 (apolipoprotein C3)
- APOE (apolipoprotein E)
- SLC27A1 (solute carrier family 27 member 1)
- PLB1 (phospholipase B1)
- PNPLA3 (patatin like domain 3, 1-acylglycerol-3-phosphate O-acyltransferase)
- LIPC (lipase C, hepatic type)
- MOGAT3 (monoacylglycerol O-acyltransferase 3)
- LIPA (lipase A, lysosomal acid type)
- APOA5 (apolipoprotein A5)
- APOB (apolipoprotein B)
- CETP (cholesteryl ester transfer protein)
- CD36 (CD36 molecule (CD36 blood group))
- CPT1B (carnitine palmitoyltransferase 1B)
- MOGAT2 (monoacylglycerol O-acyltransferase 2)
- DGAT2 (diacylglycerol O-acyltransferase 2)
- PNLIPRP2 (pancreatic lipase related protein 2 (gene/pseudogene))
- LIPE (lipase E, hormone sensitive type)
- MGLL (monoglyceride lipase)
- CES1 (carboxylesterase 1)
- LPL (lipoprotein lipase)

Link: http://www.hmdb.ca/metabolites/HMDB47566
